Compound: CAFFEINE
Species: Homo sapiens
Database: Probes & Drugs

Targets (52):
- PIK3CB (phosphatidylinositol-4,5-bisphosphate 3-kinase catalytic subunit beta): inhibitor
- PRKDC (protein kinase, DNA-activated, catalytic subunit): inhibitor
- PDE6C (phosphodiesterase 6C): inhibitor
- CHRM1 (cholinergic receptor muscarinic 1): biochemical pActivity 7.45
- PDE1C (phosphodiesterase 1C): biochemical pActivity 4.16
- SIRT3 (sirtuin 3): biochemical pActivity 6.16
- PDE3A (phosphodiesterase 3A): inhibitor
- POLB (DNA polymerase beta): biochemical pActivity 4.1
- GDA (guanine deaminase): biochemical pActivity 5.0
- ADORA2B (adenosine A2b receptor): antagonist; biochemical pActivity 4.72; cellular pActivity 4.69
- PDE6B (phosphodiesterase 6B): inhibitor
- PDE6A (phosphodiesterase 6A): inhibitor
- PDE1A (phosphodiesterase 1A): biochemical pActivity 4.16
- RYR2 (ryanodine receptor 2): activator
- RORC (RAR related orphan receptor C): biochemical pActivity 4.8
- NOTUM (notum, palmitoleoyl-protein carboxylesterase): biochemical pActivity 4.72; cellular pActivity 4.2
- NTSR1 (neurotensin receptor 1): biochemical pActivity 4.89
- LEF: biochemical pActivity 5.95
- PIK3CD (phosphatidylinositol-4,5-bisphosphate 3-kinase catalytic subunit delta): inhibitor; biochemical pActivity 4.12
- PDE11A (phosphodiesterase 11A): inhibitor
- RYR1 (ryanodine receptor 1): activator
- RYR3 (ryanodine receptor 3): activator
- PDE8A (phosphodiesterase 8A): inhibitor
- TRPA1 (transient receptor potential cation channel subfamily A member 1): cellular pActivity 4.12
- ITPR2 (inositol 1,4,5-trisphosphate receptor type 2): inhibitor
- PDE4B (phosphodiesterase 4B): inhibitor
- ADORA3 (adenosine A3 receptor): antagonist; biochemical pActivity 4.88; cellular pActivity 4.88
- ATM (ATM serine/threonine kinase): inhibitor
- NT5E (5'-nucleotidase ecto): inhibitor
- ACHE (acetylcholinesterase (Yt blood group)): biochemical pActivity 5.12
- PDE3B (phosphodiesterase 3B): inhibitor
- PIK3CA (phosphatidylinositol-4,5-bisphosphate 3-kinase catalytic subunit alpha): inhibitor
- NR2E1 (nuclear receptor subfamily 2 group E member 1): biochemical pActivity 5.1
- CNR1 (cannabinoid receptor 1): biochemical pActivity 9.22
- PDE8B (phosphodiesterase 8B): inhibitor
- ADORA1 (adenosine A1 receptor): antagonist; biochemical pActivity 4.66; cellular pActivity 4.35
- PDE4C (phosphodiesterase 4C): inhibitor
- PDE7B (phosphodiesterase 7B): inhibitor
- PDE1B (phosphodiesterase 1B): biochemical pActivity 4.16
- PDE2A (phosphodiesterase 2A): inhibitor
- PDE4D (phosphodiesterase 4D): inhibitor
- PDE4A (phosphodiesterase 4A): inhibitor
- PDE5A (phosphodiesterase 5A): inhibitor
- ADORA2A (adenosine A2a receptor): antagonist; biochemical pActivity 5.1; cellular pActivity 4.94
- ITPR1 (inositol 1,4,5-trisphosphate receptor type 1): inhibitor
- PDE9A (phosphodiesterase 9A): inhibitor
- PYGM (glycogen phosphorylase, muscle associated): biochemical pActivity 4.12
- REP: biochemical pActivity 4.0
- ITPR3 (inositol 1,4,5-trisphosphate receptor type 3): inhibitor
- PDE7A (phosphodiesterase 7A): inhibitor
- PDE10A (phosphodiesterase 10A): inhibitor
- MC3R (melanocortin 3 receptor): biochemical pActivity 4.71
